Organism: Homo sapiens
Source: Harmonizome dataset GO Biological Process Annotations 2015
Set type: biological process

Genes (177):
ABHD2, ABHD6, ABR, ACVR1C, ACVRL1, ADA, ADAM15, ADARB1, ADGRG1, ADIPOQ, ADORA1, AGTR2, AIF1, ALOX15B, ANGPT2, ANGPT4, APEX1, APOD, APOE, APOH, ARAP3, ARHGAP4, ARHGDIA, ARHGDIB, BCL2,
BCR, BMERB1, BMP10, BMP5, BRAF, BST2, C5, C5AR2, CCL2, CCL21, CCL25, CCL28, CD300A, CHRD, CITED2, CLIC4, CNN2, COL3A1, CSNK2B, CX3CR1, CXCL12, CXCL13, CYP1B1, DAB2IP, DACH1,
DAG1, DLC1, DLL4, DPEP1, DPYSL3, DRD2, EGFL7, ENG, EPHA1, EVL, FGF2, FLCN, FUZ, GCSAM, GDF2, GNRH1, GPR173, GREM1, GTPBP4, HAS1, HDAC5, HMGB1, HMOX1, HOXA7, HRG,
HYAL2, IFITM1, IGFBP3, IGFBP5, IL1RN, IL24, IL33, IL4, ILK, ITGB1BP1, KANK1, KLF4, KRIT1, KRT16, LDLRAD4, LRP1, MAGI2, MAP2K5, MARVELD3, MCC, MIA3, MMP28, MMRN2, NDRG4, NF1,
NF2, NHERF1, NISCH, NKX2-1, NODAL, NOG, NOTCH1, NR2F2, OLFM1, OSBPL8, PADI2, PBLD, PDCD10, PDGFB, PFN2, PKP2, PLCB1, PLXNB3, PODN, PPARD, PTEN, PTGER4, PTPN23, PTPRG, PTPRJ,
PTPRK, PTPRM, PTPRR, PTPRU, RABGEF1, RAP2A, RAP2B, RAP2C, RGCC, RNF20, RNF41, ROBO4, RRAS, SCAI, SEMA3A, SEMA6D, SERPINE1, SERPINF1, SFRP1, SFRP2, SHH, SINHCAF, SLIT2, SMAD7, SP100,
SRF, SRGAP1, SRGAP2, SRGAP3, STAT3, STC1, STK24, STRAP, SULF1, SVBP, TACSTD2, TBX5, TCAF1, TGFB1, TGFBR3, THBS1, THY1, TIE1, TIMP1, TP53INP1, TPM1, TRIB1, VASH1, VCL, WASL,
WNT11, WNT4

Gene list: negative regulation of cell migration
Any process that stops, prevents, or reduces the frequency, rate or extent of cell migration. (Gene Ontology, GO_0030336)
Link: http://amigo.geneontology.org/amigo/term/GO:0030336
